Set: Posterior parietal association areas, layer 4
Species: Mus musculus
Database: Enrichr library Allen Brain Atlas
Set type: genes expressed above or below the brain average in a brain structure
Resource: http://www.brain-map.org/

Up-regulated or higher (301):
6430548M08Rik Abcb7 Abhd14a Abl1 Abraxas1 Acap1 Acrv1 Acsm3 Acsm5 Adgrf2 Adrb1 Afap1l1 Akap7 Akirin1 Akt1s1 Ankrd34a Ankrd44 Anxa11 Ap4s1 Apbb1 Arhgap32 Arid5b Arnt Atoh8 Atp12a
Atpaf2 Bcor Bmf Bpifb3 Bsn C15ORF39 C17ORF59 C17ORF96 C1ORF64 C2ORF70 C2ORF80 C3ORF70 C9ORF116 C9ORF16 Ca5a Cacng2 Camk1g Camp Capn10 Cbr3 Ccdc18 Ccdc92 Ccn1 Ccnt1 Cct6b
Cd3g Cdca8 Cdcp2 Cdh12 Cdh19 Cdkn1a Cer1 Cggbp1 Chchd5 Chmp4c Chrm3 Churc1 Ckmt2 Cldn14 Cldn23 CLEC18B Cntn3 Crybb1 Cux2 CXORF56 Dach2 Dact2 Dcaf1 Dcbld2 Dclre1a
Dctn6 Dhh Hrh2 Dhx8 Dlg1 Dmrt2 Dnajb5 Dnajc6 Dnase1l2 Dohh Drd3 Dusp3 Dusp6 Ebi3 Efna5 Egln1 Egr2 Fadd Fbxl12 Fbxo41 Fgf1 Fgf6 Fgf9 Fhod3 Foxo3
Frmd6 Fst Fuz Fzd9 Gabra6 Gabrr1 Gadd45b Gart Gba2 Gca Gcat Gipc1 Gk Glt8d2 Golga7b Gpa33 Gpam Gsc2 Hacd2 Hdhd5 Hdx Hecw2 Hes5 Hhipl1 Hmgcr
Hoxb4 Hoxc12 Hoxd12 Hspg2 Il17a Il17ra Insm2 Jpt2 Jsrp1 Katnal1 Kcna6 Kcnb1 Kcnh3 Kcnh5 Kcnq5 Khsrp KIAA1244 Klhl28 Krt77 Ldb2 Lims2 Lin54 Lingo2 Lipn Lrrk1
Lsm6 Ltk Ly6d Mageh1 Mapk4 Mcm9 Mical2 Midn Mmgt1 Mras Mrps34 Ms4a7 Msc Mtpn Mycbp Mylk3 Naxe Ndufaf3 Nectin1 Nectin2 Nectin3 Nemp1 Nfix Nherf4 Nlk
Nmd3 Noc4l Nol4 Npbwr1 Npnt Nr2c2ap Nr4a1 Opn1sw Or13j1 Or14j1 Or52b2 Or52h1 Or9q1 Ovgp1 Pak5 Pcdhb4 PCDHGB3 Pcnx3 Pdp1 Pdss1 Per1 Pgk2 Pigw Pim3 Pitpnm2
Pitx3 Pla2g2e Plekha4 Ppat Ppm1l Prag1 Prex1 Prf1 Prkg2 Prr3 Prrg3 Psmg3 Ptgfrn Ptn Ptpn23 R3hdm2 Ralbp1 Raph1 Rflnb Rgr Rgs13 Rgs4 Rhbdf1 Rnf214 Rorb
Rpap3 Rrm2 Rundc1 S1pr4 Safb Scarf1 Sema3g Septin1 Septin8 Sgsh Sgsm1 Sinhcaf Slc22a6 Slc27a5 Slc9a5 Slc9a9 Smarcc1 Smpd1 Smtnl1 Smtnl2 Snap29 Spaca3 Spag5 Spats2l Spred1
Srpx Stard8 Stx1a Susd4 Syn1 Sytl2 Tas1r1 TAS2R16 Tg Ticam2 Tiparp Tmem132d Tmem167 Tmem86b Tnfrsf11a Tnfrsf19 Tnnc1 Tnnt3 Tnrc18 Tomm40 Tra2a Triap1 Trib1 Trim26 Tsga10ip
Tspan11 Tspan14 Ttll11 Txlnb Ubtd2 Ulbp1 Unc45a Upb1 Vgll4 Vps26c Wdr54 Wdr62 Wdr82 Wnt10a Wnt9a Xab2 Xiap Zbtb45 Zdhhc8 Zfp280d Zfp281 Zfp37 Zfp451 Zfp647 Zfp74
Zfp771

Down-regulated or lower (300):
Evi2a, Atic, Ppp1r27, Meox2, Cd74, Mbp, Idh2, Chchd10, Il17rb, Cimap1d, Ccdc78, Slc38a1, Slc6a9, Nuf2, Kcnj13, Als2, Tcea3, Atp13a4, Cmtm7, Rbm4, Ift52, Gatm, Fgfr1, Clhc1, Dlk1,
Meig1, Cdc25c, Grb10, Os9, Pigv, Myo15a, Rinl, Ldhd, Pdlim2, Plk3, Gkap1, Ache, Rpl12, Tmem176a, Zan, Hs6st2, Zcchc12, Abhd3, Pigp, Tmem63a, Scand1, Txnip, Inpp4b, Cyp2e1, St8sia1,
Chst2, Ret, Nup37, Ndrg1, Adcy10, Tacr3, Gfra1, Glra2, Ca2, Tmem53, Ankrd22, SERPINB1, Lrig1, Mmut, Eps15l1, Slc6a11, Aaas, Bcs1l, Dcaf10, Plekhh1, Lyzl1, Ufsp1, Tanc1, Bcan, Lpar1,
Igdcc4, Dbx1, Ncam1, Klhl5, Tmem38b, Cryab, Ddc, Ublcp1, Slc25a43, Zfp618, Timcc, Gpn3, Slc17a6, Ebf3, Cldn11, Maged2, Slc33a1, Pex14, Golim4, Lgals8, Ahcy, Npc1, C16ORF62, Enkur, Abhd5,
Qdpr, Agpat3, Cxcl10, Gjb1, Col11a1, Pkia, Trp53, Qki, Nts, Mettl21a, Th, B4galt4, Smoc1, Aif1l, Daam2, Lrsam1, Fgfr2, Bzw1, Pik3r3, Abhd4, Nat1, Gc, Tspan33, Gtf2a1, Me1,
Tgds, Pag1, Fa2h, Lmbr1l, Bnipl, Arl2, Zdhhc11, Hgd, Frmd4b, Limk2, Gpr137, Pgm1, Amdhd2, Tnk1, CYP2J2, Pla2g4a, Kcnh8, Aspa, S100a16, Capza3, Btbd16, Fzd8, C1ql2, Tmpo, Galnt1,
Slc22a2, Crygs, Sema6d, Atp11a, Atf3, Snx22, Khk, Dbi, E4f1, Gsn, Foxa1, Glo1, Rsu1, Tmprss12, Ryr3, Usp18, Htr2c, Dcp1b, Rgs3, Bicc1, Cdk18, Glud1, Maob, Tspan4, P2ry10,
Masp2, C19ORF81, Etaa1, Gal, Sms, Hmga1, Cdh18, Hsd3b7, Mpnd, Zbtb20, Slc5a3, Stab1, Aqp4, Elmo3, Lhfpl3, Dtna, Mylk, Spr, Gmps, Catsper3, Tlr7, Nubpl, Arhgef10, Prrx2, Pbx3,
N4bp2, Apool, Hopx, Abcc6, Dpysl3, Mia2, Nbas, Gramd2b, Serpinf1, Aldh4a1, Usp54, Fbxl21, H1f8, Ampd3, Selenop, Slc8a3, Col5a2, Rec8, Gjc3, Itpk1, Edem1, Mgarp, Aldoc, Fads1, Mtss1,
Sdc4, Pold2, Gpr171, Ppcs, Glp1r, Gfap, Ephb1, Snx20, Pacs2, Zcchc4, Ercc6l, Arhgap6, Gltp, Tppp3, Mvk, Entpd2, Rftn1, Sebox, Serping1, Amy2b, Entrep1, Polr3e, Arrdc3, Cmtm5, Sema6a,
Zup1, Ca14, Fah, Wscd1, Abcg2, Pdgfrb, Tmub1, Gpr37, Heatr5b, Adam28, Pacrgl, Carhsp1, Marveld3, Mog, Traf3ip2, Elmo1, Asb15, Clec1b, Phactr2, P4ha2, Efemp1, Sparc, Bpifb4, Pmp22, Mag,
Akr1d1, Rasgrp3, Rfk, Mobp, Tmem186, Atp1a2, Lypd3, Tbxas1, Wtip, Mep1b, Vat1, Pcsk6, Prr5l, Cd44, Map2k6, Get1, Prr18, Tslp, Sox13, Sema3d, Ehd4, Vit, Gpr139, Cyp27a1, Stk32a
